Pter
Mus musculus, miEAA, miRTarBase mature

microRNAs (6):
mmu-miR-1912-3p mmu-miR-329-3p mmu-miR-362-3p mmu-miR-466f-3p mmu-miR-466i-3p mmu-miR-467f
